Organism: Homo sapiens
Source: DisGeNET, all sources
Class: Disease or Syndrome

Score 0.1 to 0.3 (4):
ITGB2, DLD, LAD1, FERMT3

Score below 0.1, mostly text-mined (10):
ITGAM, COL17A1, ITGAL, CFTR, IL17A, RAC2, ARHGEF1, FERMT2, FERMT1, CARD9

Disease: Congenital leukocyte adherence deficiency
UMLS: C0272187
